# PMC8714940-mmc5.xlsx-up Across Sensitive Cell lines-GeneID

Organism: Homo sapiens
Source: Enrichr library Rummagene signatures
Set type: gene sets mined from supplementary tables of open-access papers
Resource: https://rummagene.com/

Labelled up (11):
- ACLY (ATP citrate lyase)
- MPP2 (MAGUK p55 scaffold protein 2)
- MPZL1 (myelin protein zero like 1)
- NAV1 (neuron navigator 1)
- PEA15 (proliferation and apoptosis adaptor protein 15)
- PTPRS (protein tyrosine phosphatase receptor type S)
- RAB5C (RAB5C, member RAS oncogene family)
- RNF126 (ring finger protein 126)
- RNPEP (arginyl aminopeptidase)
- UBAP2L (ubiquitin associated protein 2 like)
- UCK2 (uridine-cytidine kinase 2)

Study: PMC8714940
